# oxidoreductase activity, acting on the aldehyde or oxo group of donors, disulfide as acceptor

Organism: Arabidopsis thaliana
Source: Gene Ontology annotations
Aspect: molecular function
Evidence codes: IEA electronic annotation

Catalysis of an oxidation-reduction (redox) reaction in which an aldehyde or ketone (oxo) group acts as a hydrogen or electron donor and reduces a disulfide.

Genes annotated directly: enables, IEA (8):
AT5G65750, E1 ALPHA, AT3G55410, IAR4, AT1G21400, AT5G34780, PDH-E1 ALPHA, AT5G09300

Further genes annotated to more specific terms (5):
- AT2G34590 (Transketolase family protein)
- BCDH BETA1 (branched-chain alpha-keto acid decarboxylase E1 beta subunit)
- DIN4 (Transketolase family protein)
- MAB1 (Transketolase family protein)
- PDH-E1 BETA (pyruvate dehydrogenase E1 beta)

Identifier: GO:0016624
Synonyms: oxidoreductase activity, acting on the aldehyde or oxo group of donors, disulphide as acceptor
Parent terms: is a oxidoreductase activity, acting on the aldehyde or oxo group of donors
Child terms with annotated genes: branched-chain 2-oxo acid dehydrogenase activity (4); oxoglutarate dehydrogenase (succinyl-transferring) activity (2); pyruvate dehydrogenase (acetyl-transferring) activity (6)
